Organism: Xenopus laevis
Source: Alliance of Genome Resources disease annotations
Evidence codes: IEA electronic annotation

Associated genes (3):
- pdcd1.S (programmed cell death 1 S homeolog): marker via orthology, IEA based on PDCD1 (Hsa)
- mbl2.L (mannose binding lectin 2 L homeolog): implicated via orthology, IEA based on MBL2 (Hsa)
- pdcd1.L (programmed cell death 1 L homeolog): marker via orthology, IEA based on PDCD1 (Hsa)

Disease: cryptococcal meningitis
A fungal meningitis that has material basis in Crypococcus fungal infection.
Identifier: DOID:0080159
Synonyms: cerebral cryptococcoses; Cerebral Cryptococcosis; Cryptococcal Meningitides; Granulomous Cerebral Cryptococcoses; Granulomous Cerebral Cryptococcosis; Toruloma
Parent terms: is a fungal meningitis; is a cryptococcosis
